Organism: Homo sapiens
Source: miEAA, GO Annotations indirect mature

microRNAs (10):
hsa-miR-30b-5p hsa-miR-9-5p hsa-miR-224-5p hsa-miR-29c-3p hsa-miR-34c-5p hsa-miR-767-5p hsa-miR-29b-3p hsa-miR-29a-3p hsa-miR-34a-5p hsa-miR-24-3p

microRNA set: platelet-derived growth factor receptor activity (GO:0005017)
